microRNA set: microtubule-based movement (GO:0007018)
Species: Mus musculus
Database: miEAA, GO Annotations indirect mature

microRNAs (104):
- mmu-let-7b-5p
- mmu-miR-103-3p
- mmu-miR-107-3p
- mmu-miR-1188-5p
- mmu-miR-1192
- mmu-miR-1195
- mmu-miR-1199-5p
- mmu-miR-124-3p
- mmu-miR-1264-3p
- mmu-miR-129-1-3p
- mmu-miR-129-2-3p
- mmu-miR-129-5p
- mmu-miR-136-5p
- mmu-miR-149-5p
- mmu-miR-150-5p
- mmu-miR-15a-5p
- mmu-miR-15b-5p
- mmu-miR-16-5p
- mmu-miR-17-5p
- mmu-miR-181a-5p
- mmu-miR-1894-5p
- mmu-miR-1896
- mmu-miR-18a-5p
- mmu-miR-18b-5p
- mmu-miR-1906
- mmu-miR-1907
- mmu-miR-190a-5p
- mmu-miR-193a-3p
- mmu-miR-193b-3p
- mmu-miR-195a-5p
- mmu-miR-19b-3p
- mmu-miR-208a-5p
- mmu-miR-214-3p
- mmu-miR-223-3p
- mmu-miR-24-3p
- mmu-miR-26a-5p
- mmu-miR-290a-5p
- mmu-miR-292a-5p
- mmu-miR-297a-5p
- mmu-miR-298-5p
- mmu-miR-301b-3p
- mmu-miR-3073a-5p
- mmu-miR-3082-5p
- mmu-miR-3089-5p
- mmu-miR-30e-5p
- mmu-miR-3106-5p
- mmu-miR-320-3p
- mmu-miR-322-5p
- mmu-miR-324-3p
- mmu-miR-325-3p
- mmu-miR-326-3p
- mmu-miR-329-3p
- mmu-miR-330-5p
- mmu-miR-339-5p
- mmu-miR-340-5p
- mmu-miR-342-3p
- mmu-miR-343
- mmu-miR-3473b
- mmu-miR-3475-3p
- mmu-miR-3572-3p
- mmu-miR-362-3p
- mmu-miR-362-5p
- mmu-miR-369-3p
- mmu-miR-374b-5p
- mmu-miR-378a-3p
- mmu-miR-3971
- mmu-miR-425-5p
- mmu-miR-452-5p
- mmu-miR-466b-3p
- mmu-miR-466c-3p
- mmu-miR-466d-5p
- mmu-miR-466f-3p
- mmu-miR-466i-3p
- mmu-miR-466i-5p
- mmu-miR-466k
- mmu-miR-466l-3p
- mmu-miR-466l-5p
- mmu-miR-466m-3p
- mmu-miR-466o-3p
- mmu-miR-466p-3p
- mmu-miR-495-3p
- mmu-miR-497a-5p
- mmu-miR-5101
- mmu-miR-5114
- mmu-miR-5123
- mmu-miR-5127
- mmu-miR-5133
- mmu-miR-532-3p
- mmu-miR-541-5p
- mmu-miR-546
- mmu-miR-653-5p
- mmu-miR-677-5p
- mmu-miR-703
- mmu-miR-706
- mmu-miR-709
- mmu-miR-741-3p
- mmu-miR-758-3p
- mmu-miR-760-5p
- mmu-miR-761
- mmu-miR-764-3p
- mmu-miR-764-5p
- mmu-miR-7b-5p
- mmu-miR-876-5p
- mmu-miR-9-5p
